PRKAG3 (Homo sapiens): relations recorded in curated interaction databases

PRKAG3 interacts with ADAMTS4 (BioGRID) [PMID 31900314]; AHSA1 (IntAct/BioGRID) [PMID 32707033]; AJM1 (BioGRID) [PMID 31900314]; ARVCF (BioGRID) [PMID 31900314]; ATXN2 (BioGRID) [PMID 33961781]; BAG3 (BioGRID) [PMID 23824909, 33961781]; BAG5 (BioGRID) [PMID 33961781]; BAG6 (IntAct/BioGRID) [PMID 32707033]; BRCA1 (BioGRID) [PMID 25184681]; CACYBP (IntAct/BioGRID) [PMID 32707033]; CAMK2D (IntAct/BioGRID) [PMID 32707033]; CAMK2G (IntAct/BioGRID) [PMID 32707033]; CCT2 (IntAct/BioGRID) [PMID 32707033]; CCT3 (IntAct/BioGRID) [PMID 32707033]; CCT4 (IntAct/BioGRID) [PMID 32707033]; CCT5 (IntAct/BioGRID) [PMID 32707033]; CCT6A (IntAct/BioGRID) [PMID 32707033]; CCT7 (IntAct/BioGRID) [PMID 32707033]; CCT8 (IntAct/BioGRID) [PMID 32707033]; CCZ1 (BioGRID) [PMID 33961781]; CCZ1B (BioGRID) [PMID 33961781]; CISD3 (BioGRID) [PMID 31900314]; CLTCL1 (IntAct/BioGRID) [PMID 28514442, 33961781]; CNOT1 (IntAct/BioGRID) [PMID 32707033]; CPVL (IntAct/BioGRID) [PMID 32707033].
PRKAG3 interacts with CRYAB (BioGRID) [PMID 19616115]; DGKE (IntAct/BioGRID) [PMID 32707033]; DNAJA3 (IntAct/BioGRID) [PMID 32707033]; DNAJB1 (IntAct/BioGRID) [PMID 32707033]; DNAJB6 (IntAct/BioGRID) [PMID 32707033]; DPM3 (BioGRID) [PMID 31900314]; FAM228B (BioGRID) [PMID 31900314]; GCN1 (IntAct/BioGRID) [PMID 32707033]; GNG5 (BioGRID) [PMID 31900314]; HAUS5 (BioGRID) [PMID 33961781]; HELZ (BioGRID) [PMID 33961781]; HSPA2 (BioGRID) [PMID 33961781]; HSPA8 (BioGRID) [PMID 33961781]; IQGAP3 (IntAct/BioGRID) [PMID 32707033]; KLC1 (BioGRID) [PMID 21915095]; KRTAP19-5 (IntAct/BioGRID) [PMID 32296183]; L1TD1 (BioGRID) [PMID 31900314]; LMCD1 (BioGRID) [PMID 19616115]; MAPK8IP1 (IntAct) [PMID 21915095]; MARCHF7 (BioGRID) [PMID 33961781]; MMS19 (IntAct/BioGRID) [PMID 32707033]; MSH6 (IntAct/BioGRID) [PMID 32707033]; MYH14 (IntAct/BioGRID) [PMID 32707033]; NGRN (BioGRID) [PMID 19616115]; PDCD5 (IntAct/BioGRID) [PMID 32707033].
PRKAG3 interacts with PDRG1 (BioGRID) [PMID 33961781]; PFDN1 (IntAct/BioGRID) [PMID 28514442, 31900314, 32707033, 33961781]; PFDN2 (IntAct/BioGRID) [PMID 32707033]; PFDN4 (IntAct/BioGRID) [PMID 32707033]; PFDN5 (IntAct/BioGRID) [PMID 32707033]; PFDN6 (IntAct/BioGRID) [PMID 31900314, 32707033, 33961781]; PIK3R6 (BioGRID) [PMID 31900314]; PIP4P1 (BioGRID) [PMID 31900314]; PIP4P2 (IntAct/BioGRID) [PMID 31900314, 32707033, 33961781]; PLEKHM2 (IntAct) [PMID 21915095]; POLR2B (IntAct/BioGRID) [PMID 32707033]; PRAF2 (BioGRID) [PMID 31900314]; PRDM1 (BioGRID) [PMID 31900314]; PRKAA1 (IntAct/BioGRID/HPRD) [PMID 8626596, 28514442, 31900314, 32707033, 33961781]; PRKAA2 (IntAct/BioGRID) [PMID 28514442, 31900314, 32707033, 33961781]; PRKAB1 (IntAct/BioGRID) [PMID 10698692, 28514442, 31900314, 32707033, 33961781]; PRKAB2 (IntAct/BioGRID) [PMID 10698692, 28514442, 31900314, 32296183, 32707033, 33961781]; PTPRT (BioGRID) [PMID 31900314]; RECQL4 (BioGRID) [PMID 33961781]; RPGRIP1 (BioGRID) [PMID 31900314]; SKIC3 (IntAct/BioGRID) [PMID 32707033]; SLC46A1 (BioGRID) [PMID 31900314]; SPTLC2 (BioGRID) [PMID 31900314]; STIP1 (IntAct/BioGRID) [PMID 32707033]; STUB1 (IntAct/BioGRID) [PMID 32707033].
PRKAG3 interacts with TCP1 (IntAct/BioGRID) [PMID 32707033]; TIMM17B (BioGRID) [PMID 31900314]; TUBA1A (BioGRID) [PMID 33961781]; UBR5 (IntAct/BioGRID) [PMID 32707033]; ULK1 (BioGRID) [PMID 31900314]; VBP1 (IntAct/BioGRID) [PMID 32707033]; ZNF436 (BioGRID) [PMID 31900314].
PRKAG3 is in a complex with PRKAA1 (IntAct) [PMID 14681455, 25412657, 30423971]; PRKAA2 (IntAct/CORUM) [PMID 14681455, 17038425, 25412657, 30423971]; PRKAB1 (IntAct) [PMID 14681455, 25412657, 30423971]; PRKAB2 (IntAct/CORUM) [PMID 14681455, 17038425, 25412657, 30423971].